# negative regulation of lens fiber cell differentiation

Organism: Sus scrofa
Source: Gene Ontology annotations
Aspect: biological process
Evidence codes: IEA electronic annotation

Any process that stops, prevents or reduces the frequency, rate or extent of lens fiber cell differentiation.

Genes annotated directly: involved in, IEA (5):
SPRED1 FOXE3 SPRED2 SPRY1 SPRY2

Identifier: GO:1902747
Synonyms: down regulation of lens fiber cell differentiation; down regulation of lens fibre cell differentiation; down-regulation of lens fiber cell differentiation; down-regulation of lens fibre cell differentiation; downregulation of lens fiber cell differentiation; downregulation of lens fibre cell differentiation
Parent terms: is a negative regulation of epithelial cell differentiation; is a negative regulation of multicellular organismal process; is a regulation of lens fiber cell differentiation
Regulates: negatively regulates lens fiber cell differentiation
